48 iModulon
Methylotuvimicrobium buryatense 5GB1, iModulonDB, dataset modulome

Category: Uncharacterized
Method: independent component analysis of an RNA expression compendium
Expression variance explained: 0.66%

Member genes:
- EQU24_RS01215: IS66 family transposase [Replication, recombination and repair]
- EQU24_RS14755: hemerythrin domain-containing protein [Function unknown]
- EQU24_RS14930: hypothetical protein
- EQU24_RS20905: ISKra4 family transposase [Replication, recombination and repair]
- EQU24_RS20950: ISKra4 family transposase [Replication, recombination and repair]
